GO term: regulation of female gonad development
Species: Danio rerio
Database: Gene Ontology annotations
Description: Any process that modulates the frequency, rate or extent of female gonad development.
Identifier: GO:2000194
Synonyms: regulation of ovarian development; regulation of ovary development
Parent terms: is a regulation of gonad development; is a regulation of multicellular organismal development
Regulates: regulates female gonad development
Aspect: biological process
Evidence codes: IMP mutant phenotype

Genes annotated directly (2):
- igf3 (insulin-like growth factor 3): acts upstream of or within, IMP PMID:33276384
- nobox (NOBOX oogenesis homeobox): acts upstream of or within, IMP PMID:35157068
